Organism: Homo sapiens
Source: miEAA, GO Annotations indirect mature

microRNAs (45):
- hsa-miR-100-5p
- hsa-miR-10a-5p
- hsa-miR-124-3p
- hsa-miR-1247-3p
- hsa-miR-1292-3p
- hsa-miR-15a-5p
- hsa-miR-15b-5p
- hsa-miR-16-5p
- hsa-miR-1827
- hsa-miR-1910-3p
- hsa-miR-194-3p
- hsa-miR-195-5p
- hsa-miR-19a-3p
- hsa-miR-19b-3p
- hsa-miR-2467-3p
- hsa-miR-335-5p
- hsa-miR-3612
- hsa-miR-3622b-5p
- hsa-miR-3677-5p
- hsa-miR-374b-3p
- hsa-miR-377-5p
- hsa-miR-424-5p
- hsa-miR-4257
- hsa-miR-4453
- hsa-miR-4524a-5p
- hsa-miR-4524b-5p
- hsa-miR-4537
- hsa-miR-4538
- hsa-miR-455-3p
- hsa-miR-4640-5p
- hsa-miR-4726-5p
- hsa-miR-497-5p
- hsa-miR-503-5p
- hsa-miR-5186
- hsa-miR-6086
- hsa-miR-633
- hsa-miR-646
- hsa-miR-6499-3p
- hsa-miR-650
- hsa-miR-6508-3p
- hsa-miR-6511a-5p
- hsa-miR-6516-5p
- hsa-miR-6807-5p
- hsa-miR-6838-5p
- hsa-miR-873-5p

microRNA set: negative regulation of lamellipodium morphogenesis (GO:2000393)
